Gene set: heart inflammation
Species: Mus musculus (genes given as human orthologs)
Database: Harmonizome dataset MPO Gene-Phenotype Associations
Description: local accumulation of fluid, plasma proteins, and leukocytes in the heart (Mammalian Phenotype Ontology, MP_0001853)
Link: http://www.informatics.jax.org/searches/Phat.cgi?id=MP:0001853
Set type: phenotype
Association: gene-phenotype associations from phenotyping studies of knockout mice
Measurement: association by various assays depending on phenotype

Genes (28):
- AHR (aryl hydrocarbon receptor)
- APEX1 (apurinic/apyrimidinic endodeoxyribonuclease 1)
- ARIH2 (ariadne RBR E3 ubiquitin protein ligase 2)
- BCL6 (BCL6 transcription repressor)
- CHD2 (chromodomain helicase DNA binding protein 2)
- CLU (clusterin)
- CTLA4 (cytotoxic T-lymphocyte associated protein 4)
- DMD (dystrophin)
- GJA1 (gap junction protein alpha 1)
- IL2 (interleukin 2)
- MAP3K1 (mitogen-activated protein kinase kinase kinase 1)
- MMP9 (matrix metallopeptidase 9)
- MT-CO1 (mitochondrially encoded cytochrome c oxidase I)
- NCKAP1L (NCK associated protein 1 like)
- PPARA (peroxisome proliferator activated receptor alpha)
- PPIA (peptidylprolyl isomerase A)
- SERPINE1 (serpin family E member 1)
- SGCA (sarcoglycan alpha)
- SLC2A4 (solute carrier family 2 member 4)
- SOCS1 (suppressor of cytokine signaling 1)
- TAX1BP1 (Tax1 binding protein 1)
- TGFB1 (transforming growth factor beta 1)
- TICAM1 (TIR domain containing adaptor molecule 1)
- TLR3 (toll like receptor 3)
- TREX1 (three prime repair exonuclease 1)
- WRN (WRN RecQ like helicase)
- XCL1 (X-C motif chemokine ligand 1)
- ZFP36 (ZFP36 zinc finger CCCH-type)
